Relations of Homo sapiens SLC6A2 in MSigDB transcription factor motif sets, through Pathway Commons

SLC6A2 has its expression controlled by DDIT3.